# Congenital Heart Defects

Organism: Homo sapiens
Source: Enrichr library MAGMA Drugs and Diseases
Set type: genes mapped to variants associated with a trait
Resource: https://github.com/nybell/drugsets/tree/main/DATA/GENESETS

Genes (15):
- CATSPER1 (cation channel sperm associated 1)
- CATSPER2 (cation channel sperm associated 2)
- CATSPER3 (cation channel sperm associated 3)
- CATSPER4 (cation channel sperm associated 4)
- CYP1A2 (cytochrome P450 family 1 subfamily A member 2)
- CYP2C19 (cytochrome P450 family 2 subfamily C member 19)
- CYP2C9 (cytochrome P450 family 2 subfamily C member 9)
- CYP2D6 (cytochrome P450 family 2 subfamily D member 6 (gene/pseudogene))
- CYP3A4 (cytochrome P450 family 3 subfamily A member 4)
- PTGDR (prostaglandin D2 receptor)
- PTGER1 (prostaglandin E receptor 1)
- PTGER2 (prostaglandin E receptor 2)
- PTGER4 (prostaglandin E receptor 4)
- PTGIR (prostaglandin I2 receptor)
- TBXA2R (thromboxane A2 receptor)
